acylglycerol catabolic process (GO:0046464)
Danio rerio, FishEnrichr library GO Biological Process 2018

Set type: genes annotated to a Gene Ontology biological process

Genes (17):
pnpla3 abhd2a apoa1b apoa4a apoea apoeb pnpla2 daglb dagla si:dkey-7f3 zgc:162608 apoa4b abhd6b abhd6a abhd12 abhd2b apoa1a
